Organism: Homo sapiens
Source: Enrichr library Rare Diseases AutoRIF Gene Lists
Set type: genes associated with a disease
Resource: https://amp.pharm.mssm.edu/geneshot/

Genes (137):
PAX6 PITX1 CRYBA4 BFSP1 COL2A1 KCNJ13 TMEM114 RHOJ BRD4 AIPL1 MFAP2 CHMP4B HSF4 LORICRIN RHO HSPB7 SIX6 EN2 PTER CRYGB CRYBB1 OPA1 VIM EPHA2 HP
FOXA1 REN CRYZ MYH9 FGFR1 SPATA7 PAX7 ABCA3 COL4A5 RRAGA ABO OPA3 NR2E3 ATP6V0A2 STAR SIX4 PITX2 CRYBA2 TES CRB3 COL4A6 MSX2 CEP290 MAFA ALDH18A1
FGFR3 FBLIM1 TWIST1 RPE65 FGFR2 CRYBB3 GJB2 IMPDH1 BFSP2 TFAP2A CYP1B1 CCS HFE LRAT COL4A1 CRX SIX1 WFS1 TNP1 FBXO42 GUCY2D OTX2 MOK CREBBP GJA5
MYC WNT1 APC PYCR1 RDH12 INSC DMPK IQCB1 CRYBA1 WT1 KIT MAL ZBTB17 EFHD2 C2 BAD PITX3 SLC40A1 LIM2 CRYGC COIL POLE CAPZB EYA1 COL8A2
GORAB AQP1 TYR CRYBB2P1 FOXA2 CRB1 LMX1A CRYGS ALDH4A1 CRYGA TFAP2C GJA3 BCOR CRYAA RD3 CRYAB EN1 CRYBB2 EP300 ERG CRYGD RPGRIP1 LCA5 MBP MAFF
CNBP NMNAT1 FTL MAF MSC MIP STS COL11A1 FOXC1 GJA8 TULP1 COQ9

Gene list: Cataract congenital autosomal dominant
